# cerebellum vasculature morphogenesis

Organism: Mus musculus
Source: Gene Ontology annotations
Aspect: biological process
Evidence codes: IMP mutant phenotype

The process in which the vasculature of the cerebellum is generated and organized.

Genes annotated directly (1):
- Fzd4 (frizzled class receptor 4): involved in, IMP PMID:15035989

Identifier: GO:0061301
Parent terms: is a anatomical structure morphogenesis; part of cerebellum development; part of cerebellum vasculature development
